# protein homotetramerization (GO:0051289)

Organism: Mus musculus
Source: miEAA, GO Annotations indirect mature

microRNAs (80):
- mmu-miR-3082-5p
- mmu-miR-19b-3p
- mmu-miR-122-5p
- mmu-miR-1897-5p
- mmu-miR-3971
- mmu-miR-30e-5p
- mmu-miR-759
- mmu-miR-541-5p
- mmu-miR-466o-5p
- mmu-miR-1192
- mmu-miR-882
- mmu-miR-3065-5p
- mmu-miR-181a-5p
- mmu-miR-24-3p
- mmu-miR-323-3p
- mmu-miR-706
- mmu-miR-5127
- mmu-miR-1954
- mmu-miR-1943-5p
- mmu-miR-136-5p
- mmu-miR-7b-5p
- mmu-miR-10a-5p
- mmu-miR-568
- mmu-miR-488-3p
- mmu-miR-301b-3p
- mmu-miR-741-3p
- mmu-miR-331-3p
- mmu-miR-466b-5p
- mmu-miR-669g
- mmu-miR-339-5p
- mmu-miR-761
- mmu-miR-150-5p
- mmu-miR-129-1-3p
- mmu-miR-3089-5p
- mmu-miR-3475-3p
- mmu-miR-199a-5p
- mmu-miR-17-5p
- mmu-miR-3076-3p
- mmu-miR-1195
- mmu-miR-10b-5p
- mmu-miR-1971
- mmu-miR-1981-5p
- mmu-miR-544-3p
- mmu-miR-3473a
- mmu-miR-129-2-3p
- mmu-miR-21a-5p
- mmu-miR-214-3p
- mmu-miR-5125
- mmu-miR-3085-3p
- mmu-miR-298-5p
- mmu-miR-709
- mmu-miR-511-3p
- mmu-miR-185-5p
- mmu-miR-3083-5p
- mmu-miR-5135
- mmu-miR-876-5p
- mmu-miR-124-3p
- mmu-miR-3064-5p
- mmu-miR-149-5p
- mmu-miR-5124a
- mmu-miR-362-5p
- mmu-miR-26a-5p
- mmu-miR-15a-5p
- mmu-miR-466c-5p
- mmu-miR-669b-5p
- mmu-miR-425-5p
- mmu-miR-1904
- mmu-miR-1896
- mmu-miR-668-3p
- mmu-miR-495-3p
- mmu-miR-129-5p
- mmu-miR-3473b
- mmu-miR-713
- mmu-miR-3110-5p
- mmu-miR-33-5p
- mmu-miR-9-5p
- mmu-miR-3094-5p
- mmu-miR-340-5p
- mmu-miR-335-5p
- mmu-miR-1199-5p
